# GPI anchor phospholipase D activity

Organism: Danio rerio
Source: Gene Ontology annotations
Aspect: molecular function
Evidence codes: IDA direct assay

Catalysis of the reaction: glycoprotein phosphatidylinositol + H2O = phosphatidate + glycoprotein inositol, by cleavage of the second phosphodiester bond between the phosphate and phospholipid.

Genes annotated directly (1):
- notum1a (notum, palmitoleoyl-protein carboxylesterase a): enables, IDA PMID:22669824

Identifier: GO:0004621
Synonyms: glycoprotein-phosphatidylinositol phosphatidohydrolase activity; glycosylphosphatidyl inositol-anchor protein phospholipase D activity; GPI-PLD activity
Parent terms: is a D-type glycerophospholipase activity
